# arginyl-tRNA--protein transferase activity

Organism: Saccharomyces cerevisiae S288C
Source: Gene Ontology annotations
Aspect: molecular function
Evidence codes: IBA biological aspect of ancestor; IDA direct assay; IEA electronic annotation; IMP mutant phenotype

Catalysis of the reaction: an N-terminal L-alpha-aminoacyl-[protein] + L-arginyl-tRNA(Arg) = H+ + N-terminal L-arginyl-L-amino acid-[protein] + tRNA(Arg).

Genes annotated directly (1):
- ATE1 (arginyltransferase): enables, IDA (part of ubiquitin-dependent protein catabolic process via the N-end rule pathway) PMID:2185248; IMP (part of ubiquitin-dependent protein catabolic process via the N-end rule pathway) PMID:2185248; IEA; IBA

Identifier: GO:0004057
Synonyms: arginyl-tRNA protein transferase activity
Parent terms: is a aminoacyltransferase activity; is a catalytic activity, acting on a protein; is a catalytic activity, acting on a tRNA
